Transcription factor: SOX9 (SRY-box transcription factor 9)
Species: Homo sapiens
Database: ChEA3 tissue library, lymphatic
Content: genes co-expressed with the factor in samples of this tissue

Co-expressed genes (300):
SH2D4A, AC002985.3, RP11-539E17.3, AGGF1P7, MTND4P29, P2RY2, NATP, VN1R92P, RP11-822P1.1, FRRS1, AC000111.4, CFTRP1, RP11-431K24.2, MFGE8, GAREM1, AC013410.2, OSMR, AC135999.2, NMB, TOM1L1, PTN, GLYATL2, TTYH1, RP11-15J23.1, KB-288A10.17,
RP4-735N21.1, SLC7A8, RP11-1042B17.4, SLC6A9, GS1-115M3.4, SNRPGP7, RP11-710N8.3, RRBP1, RP11-320J16.1, CTD-2377D24.2, RP11-129G17.2, DRC10, KRTAP2-1, MARK2P12, YPEL5P1, DEFB136, AC005033.6, RP5-926E3.1, PIGCP2, PTPRN, CTD-2266L18.1, TRBV21OR9-2, SEPTIN3, TNNT1, EIF4G1,
SYN1, OR4A9P, EPS8L1, TMEM59, AC006262.11, BPIFB1, C3, AC098592.7, TRPM3, KCNK2, DNAAF11, OR4G11P, CTD-2127O16.2, LA16C-60G3.5, RP11-639F1.2, AC018696.4, CH17-333M13.2, UNC5A, IFT81, GNG5B, FGF1, ZFP91-CNTF, CACNB3, RP11-12D5.6, C11orf52,
RP11-719K4.3, PGC, OR5M6P, GPN3P1, PTMAP6, RP11-421N10.1, AC073464.6, HFE, ACTR6P1, AC006133.3, SNRPGP16, ASIP, DEFB124, POU5F1P7, OR5D15P, OR4A7P, PFN4, CD81, RP11-62L10.1, AF196972.10, RP13-379L11.3, RP13-619I2.2, MAP7D1, MSLN, VN1R13P,
LRRC34P2, EBF4, DEFA7P, S100A6, LSM1P2, GS1-388B5.2, OR7K1P, RASGEF1C, RP4-663N10.2, TH, IL20RA, ALDH7A1P4, HMGN1P9, ZNF833P, RP11-411G2.1, CTD-2062O1.1, MKX, CRYGC, RP11-440D17.2, RP11-586D5.3, RP11-497J7.2, RPL28, OR5BE1P, EPO, BNIP3P23,
RP11-305A4.5, PPIB, MEIS3, MRPL32P1, RP11-146E13.5, RP11-373A6.1, INMT-MINDY4, MTND6P20, RP11-730G20.2, ATP6V0E1P4, RP11-295P22.4, RP11-793H13.10, CTB-56J15.1, C8orf33, AP000949.1, PGAM3P, CCDC47, SDR42E1P2, RP11-822E23.3, CDK20, MTCO1P49, RP11-91I11.1, AC090625.1, RP11-191A15.2, SPA17,
ZNF971P, FRMPD4, S100A2, SPMIP6, KCNQ4, GGT5, RPS12P10, RP3-389A20.5, TTLL11, RP5-874C20.8, MYL2, TFB2M, AMPD1, UQCRHP4, ISCA1P2, RP11-296A16.1, PABPN1L, IGHV5-51, IGLV8-61, SLN, MRPS36P2, C7, MED6P1, AC007192.4, S100A9,
FAM90A7, PTPRU, TMEM97P2, CRELD2, RP11-153F5.3, CDH19, MTATP6P31, VN1R12P, FAIM2, MTCYBP15, ADGRB3, ANKS1B, RARRES2, NUPR1, PRDX5, ATP5MC1P5, RIMS4, GS1-541M1.2, RP11-401G5.1, TM9SF3, IGLL4P, RPS24P14, ZDHHC7, LA16C-60H5.7, RP11-303G3.9,
HFM1, BEX1, MARK2, IFI27, RP11-578F21.6, RP11-10I6.2, SEC24D, RP11-312A15.1, MMP14, CLDN16, NEK11, PKD2L1, RP1-90J4.3, AGMO, RAD17P1, EBF3, RP11-552E4.2, SOX13, RP11-726G23.11, RP11-419N10.6, PLCE1P1, PTP4A1P7, RP11-136C24.1, MTND4LP21, SERPINE4P,
FGF16, HSPE1P24, NMNAT1P5, HSPD1P21, RP11-404J24.1, RP11-136G2.1, CTD-2011G17.1, RP11-160C18.5, STRN3, BLVRB, SERPINF1, IRX6, AC005178.1, RP13-278H16.2, RNF130, CH17-219N22.1, RPL36P1, RP11-638D14.1, CTD-2020P22.1, RP11-358N4.6, TRIM9, AP000350.7, FXNP1, SLC25A6P1, RP11-111N20.4,
OR4Q2, L1CAM, SPINT3, RP11-413E6.2, LGMNP1, HMGN2P9, CTD-2258A20.3, PHB1P17, KRTAP20-4, RP11-666A20.3, CTD-2132H18.3, ATP5F1EP1, RP11-89A16.1, AC016694.2, USP9YP27, OR5M14P, LCN1P1, AC009892.5, HMGN3P1, PIGR, RP11-48O20.5, KIF7, RP11-51E20.1, RP11-644F5.17, CABYR,
MTND6P14, AC017080.1, RP11-31H15.2, AC005609.2, RP11-88H1.1, DUTP4, VWA8P1, RP11-683L23.6, CYCSP12, AC068287.1, STRA6, OR5BL1P, HSPA8P17, RP11-231C14.8, USP17L12, NENFP3, VN1R25P, CTD-3216D2.4, RP11-744J10.2, MTND2P39, AC103563.6, RP11-323K10.1, USP17L21, COX6B1P7, CTD-2206G10.2
